Organism: Homo sapiens
Source: GenCC gene-disease validity submissions

Genes (1):
- MBD4 (methyl-CpG binding domain 4, DNA glycosylase): moderate (autosomal dominant, ClinGen) PMID:17285135 PMID:27086921

Disease: uveal melanoma
Identifier: MONDO:0006486
